Organism: Drosophila melanogaster
Source: FlyEnrichr library GO Biological Process GeneRIF Predicted zscore
Set type: genes predicted for the term from their co-expression with genes already linked to it

Genes (133):
rdgB Aplip1 pum Tace lap dlg1 CRMP Ace Lis-1 futsch shep Galphaq dnc fred ICA69 stmA Appl Dscam2 Sik2 nwk Dh44-R1 Shal Nlg2 Lrp4 Dap160
Syt4 csw RabX4 pan Pde6 TkR86C Dlip3 Actbeta Octalpha2R Syn Scgbeta CaMKII Rh7 Rop Drep3 Tob Sh sNPF Dop1R1 Syt1 eIF4EHP rut Rbfox1 5-HT2B FMRFaR
Vha100-1 2mit comt Snap25 brp Klp64D cpx Tusp Hs3st-B Hr3 fwe Alk ths Pur-alpha rg Ggamma1 TBPH Galphao Pvf3 chn Ten-a Nep3 Drep4 tow Gfrl
tau lov robo3 unc-13 Cow elav Plc21C 5-HT1A Zyx AstC-R2 CASK Rab3 Klp68D sr Sxl slgA CadN Oamb jeb shi cpo mei-P26 nSyb Rbp Lar
pre-mod(mdg4)-AD ey beat-Ia Cds RhoGAPp190 Dop1R2 unc-104 PIP4K aPKC pHCl-1 Sema1a cmpy Csp side Schip1 Pka-C1 miple1 Rtnl1 bchs hook Nrx-1 Eph toy 14-3-3zeta AGO1
Nf1 mGluR Cadps Nlg3 alphaSnap Ddc Hs3st-A ctp

Set: synapse organization (GO:0050808)
